# adult pars intercerebralis

Organism: Drosophila melanogaster
Source: Alliance of Genome Resources curated wild-type expression

Pars intercerebralis of the adult. It includes the rind regions medioanterior, mediodorsal and medioposterior to the superior medial protocerebrum (Ito et al., 2014).

Genes expressed here (92):
- bero (belly roll): (adult stage, in situ reporter)
- CG2656 (uncharacterized protein): (adult stage, in situ reporter) PMID:29565247
- SIFa (SIFamide): (adult stage, in situ reporter) PMID:20575072; (adult stage, in situ reporter) PMID:24766812; 3 more
- hts (hu li tai shao): (adult stage, in situ reporter) PMID:26536237
- NKCC (sodium potassium chloride cotransporter): (adult stage, in situ reporter) PMID:29565247
- ChAT (Choline acetyltransferase): (adult stage, in situ reporter) PMID:19140035
- Aldh-III (Aldehyde dehydrogenase type III): (adult stage, in situ reporter) PMID:29565247
- Dop1R1 (Dopamine 1-like receptor 1): (adult stage, in situ reporter) PMID:27760793
- ort (ora transientless): (adult stage, RNA in situ) PMID:16822982; (adult stage, in situ reporter) PMID:16822982; 1 more
- Pdfr (Pigment-dispersing factor receptor): (adult stage, RNA in situ) PMID:16242403; (adult stage, in situ reporter) PMID:19621061
- CG7744 (uncharacterized protein): (adult stage, in situ reporter) PMID:29565247
- pdm3 (pou domain motif 3): (adult stage, in situ reporter) PMID:22190420
- VGlut (Vesicular glutamate transporter): (adult stage, in situ reporter) PMID:29502953
- HisCl1 (Histamine-gated chloride channel subunit 1): (adult stage, immunohistochemistry) PMID:16822982
- Octbeta1R (Octopamine beta1 receptor): (adult stage, in situ reporter) PMID:25743690
- Ilp2 (Insulin-like peptide 2): (adult stage, in situ reporter) PMID:20223202; (adult stage, immunohistochemistry) PMID:21209905; 4 more
- Sytbeta (Synaptotagmin beta): (adult stage, in situ reporter)
- tll (tailless): (adult stage, immunohistochemistry) PMID:24495972
- if (inflated): (adult stage, in situ reporter) PMID:29565247
- GABA-B-R2 (metabotropic GABA-B receptor subtype 2): (adult stage, in situ reporter) PMID:21209905; (adult stage, immunohistochemistry) PMID:21209905
- Alp4 (Alkaline phosphatase 4): (adult stage, in situ reporter) PMID:24766812
- Oct-TyrR (Octopamine-Tyramine receptor): (adult stage, in situ reporter) PMID:25743690
- RhoGAP18B (Rho GTPase activating protein at 18B): (adult stage, in situ reporter) PMID:17018286
- Ent2 (Equilibrative nucleoside transporter 2): (adult stage, in situ reporter) PMID:20371825
- Dh31 (Diuretic hormone 31): (adult stage, in situ reporter) PMID:25455031
- Thor (thor): (adult stage, in situ reporter)
- PICK1 (Protein interacting with C kinase 1): (adult stage, immunohistochemistry) PMID:19757495
- apt (apontic): (adult stage, immunohistochemistry) PMID:23447613; (adult stage, in situ reporter) PMID:23447613
- AstA-R2 (Allatostatin A receptor 2): (adult stage, in situ reporter) PMID:29565247
- B4 (B4): (adult stage, in situ reporter)
- gem (gemini): (adult stage, in situ reporter) PMID:29565247
- Lerp (lysosomal enzyme receptor protein): (adult stage, in situ reporter) PMID:29565247
- dsx (doublesex): (adult stage, in situ reporter) PMID:25455031
- Fs (Follistatin): (adult stage, in situ reporter) PMID:29565247
- Nadk2 (NAD kinase 2, mitochondrial): (adult stage, in situ reporter) PMID:29565247
- Rdl (Resistant to dieldrin): (adult stage, immunohistochemistry) PMID:21209905; (adult stage, in situ reporter) PMID:21209905
- Octbeta2R (Octopamine beta2 receptor): (adult stage, in situ reporter) PMID:25743690
- cnc (cap-n-collar): (adult stage, in situ reporter) PMID:29565247
- Cyp6a17 (Cytochrome P450 6a17): (adult stage, in situ reporter) PMID:22216356
- cry (cryptochrome): (adult stage, immunohistochemistry) PMID:18663237
- Dsor1 (Downstream of raf1): (adult stage, in situ reporter) PMID:29565247
- shot (short stop): (adult stage, in situ reporter) PMID:24766812
- dimm (dimmed): (adult stage, in situ reporter) PMID:24766812; (adult stage, in situ reporter) PMID:25455031; 1 more
- sax (saxophone): (adult stage, in situ reporter) PMID:29565247
- Kdm2 (Lysine demethylase 2): (adult stage, in situ reporter) PMID:26536237
- Ktl (Kctd12-like): (adult stage, in situ reporter) PMID:24830553
- spin (spinster): (adult stage, in situ reporter) PMID:29565247
- amon (amontillado): (adult stage, in situ reporter) PMID:26536237
- Kdm5 (Lysine demethylase 5): (adult stage, in situ reporter) PMID:29490272
- Mip (Myoinhibiting peptide precursor): (adult stage, immunohistochemistry) PMID:21165976
- Targ2 (Terminal ADP-ribose protein glycohydrolase 2): (adult stage, in situ reporter) PMID:29565247
- dysc (dyschronic): (adult stage, in situ reporter) PMID:22532808
- Atg16 (Autophagy-related 16): (adult stage, in situ reporter) PMID:29565247
- Dh44-R1 (Diuretic hormone 44 receptor 1): (adult stage, in situ reporter) PMID:25702579
- Tab2 (TAK1-associated binding protein 2): (adult stage, in situ reporter) PMID:19140035; (adult stage, in situ reporter) PMID:8953046; 1 more
- lilli (lilliputian): (adult stage, in situ reporter) PMID:10512977
- NimB2 (Nimrod B2): (adult stage, in situ reporter) PMID:29565247
- dome (domeless): (adult stage, in situ reporter) PMID:22305007
- sNPF-R (short neuropeptide F receptor): (adult stage, in situ reporter) PMID:22361394
- Bx (Beadex): (adult stage, in situ reporter) PMID:29565247
- grsm (granny smith): (adult stage, in situ reporter) PMID:29565247
- stan (starry night): (adult stage, in situ reporter) PMID:29565247
- Gad1 (Glutamic acid decarboxylase 1): (adult stage, immunohistochemistry) PMID:21209905
- CG1544 (uncharacterized protein): (adult stage, in situ reporter) PMID:29565247
- natalisin (natalisin): (adult stage, immunohistochemistry) PMID:23980168
- nemy (no extended memory): (adult stage, in situ reporter) PMID:19064935
- cas (castor): (adult stage, in situ reporter) PMID:11335107
- Dh44-R2 (Diuretic hormone 44 receptor 2): (adult stage, in situ reporter) PMID:29565247
- Slob (Slowpoke binding protein): (adult stage, immunohistochemistry) PMID:15005796; (adult stage, in situ reporter) PMID:24133277; 1 more
- CG1648 (uncharacterized protein): (adult stage, in situ reporter)
- AstC-R2 (Allatostatin C receptor 2): (adult stage, RNA in situ) PMID:12167655
- TkR99D (Tachykinin-like receptor at 99D): (adult stage, immunohistochemistry) PMID:16193493
- msk (moleskin): (adult stage, in situ reporter)
- per (period): (adult stage, in situ reporter); (adult stage, in situ reporter) PMID:10842219
- Tdc2 (Tyrosine decarboxylase 2): (adult stage, in situ reporter) PMID:25455031
- Lkr (Leucokinin receptor): (adult stage, in situ reporter) PMID:26928065; (adult stage, in situ reporter) PMID:29565247; 1 more
- AstC-R1 (Allatostatin C receptor 1): (adult stage, RNA in situ) PMID:12167655
- CG31075 (uncharacterized protein): (adult stage, in situ reporter) PMID:29565247
- Hmgcr (HMG Coenzyme A reductase): (adult stage, immunohistochemistry) PMID:17264888
- Lgr4 (Leucine-rich repeat-containing G protein-coupled receptor 4): (adult stage, in situ reporter) PMID:29565247
- Arc1 (Activity-regulated cytoskeleton associated protein 1): (adult stage, immunohistochemistry) PMID:17707655
- Pdcd4 (Programmed cell death 4): (adult stage, in situ reporter)
- CG4887 (uncharacterized protein): (adult stage, in situ reporter) PMID:29565247
- Tudor-SN (Tudor staphylococcal nuclease): (adult stage, in situ reporter)
- Pi3K68D (Phosphatidylinositol 3-kinase 68D): (adult stage, in situ reporter) PMID:29565247
- fru (fruitless): (pharate adult stage, immunohistochemistry) PMID:15211467; (adult stage, immunohistochemistry) PMID:15211467
- AstA (Allatostatin A): (adult stage, in situ reporter) PMID:22345563
- Dh44 (Diuretic hormone 44): (adult stage, immunohistochemistry) PMID:24766812; (adult stage, in situ reporter) PMID:24766812
- ey (eyeless): (adult stage, in situ reporter) PMID:24766812; (adult stage, in situ reporter) PMID:21209905; 1 more
- inc (insomniac): (adult stage, in situ reporter) PMID:23055946
- Dh31-R (Diuretic hormone 31 Receptor): (adult stage, in situ reporter) PMID:25455031
- l(2)Mai179: (adult stage, in situ reporter) PMID:18803813

Identifier: FBbt:00003700
Synonyms: cell body rind of adult medial superior medial protocerebrum; PI; rSMPm
Parent terms: is a pars intercerebralis; part of cell body rind of adult protocerebrum; part of cell body rind along midline of adult brain
